Organism: Homo sapiens
Source: UniBind robust binding sites (part 3 of 8)
Method: ChIP-seq peaks with a well-placed motif match, within 1000 bases of a transcription start site; from most of the collection's experiments

Genes with a site, most supported first, continued:
AP003068.1, MRPL49, FAU, SLC25A45, ENSG00000290026, MAP3K11, RELA, RELA-DT, MUS81, FOSL1, BRMS1, LRFN4, KDM2A, POLD4, AP003419.2, PPP1CA, ENSG00000260877, NADSYN1, FCHSD2, RELT, RAB6A, AP002770.1, MRPL48, TSKU, TSKU-AS1,
SRSF8, BIRC2, ENSG00000288833, SLC35F2, FDX1, DIXDC1, ZW10, BACE1, ATP5MG, AP001267.1, ENSG00000285827, IFT46, ENSG00000289553, VWA5A, PRDM10, PRDM10-DT, SNX19, TEAD4, TIGAR, TNFRSF1A, PTPN6, C1RL, C1RL-AS1, AC006581.2, MAGOHB,
MANSC1, CMAS, KLHL42, MANSC4, ERGIC2, DDX11, DDX11-AS1, BICD1, BICD1-AS1, CPNE8, GXYLT1, PLEKHA8P1, ANO6, ENSG00000289046, SLC38A4-AS1, SLC48A1, RND1, DIP2B, ATF1, TNS2-AS1, SLC61A1, CISTR, HOTAIR, CBX5, CD63,
CD63-AS1, ENSG00000144785, CNPY2, STAT6, CTDSP2, GIHCG, MIRLET7IHG, AC048341.2, TBK1, AC135279.4, RASSF3-AS1, RASSF3, ENSG00000257818, YEATS4, ENSG00000139323, POC1B-GALNT4, EEA1, CDK17, IKBIP, ENSG00000257489, GOLGA2P5, DRAM1, NOPCHAP1, GLTP, AC007834.1,
PPP1CC, LINC01234, ENSG00000256742, ENSG00000286586, CLIP1, SCARB1, UBC, MIR5188, BRI3BP, EP400, TPTE2-AS1, IFT88, LOC105370103, CPAP, GTF3A, UBL3, EXOSC8, DGKH, ENSG00000233672, RNASEH2B, TDRD3, MIR17HG, ENSG00000289878, RAP2A, AL442067.3,
UBAC2, UBAC2-AS1, GGACT, POGLUT2, BIVM-ERCC5, ADPRHL1, UPF3A, PNP, ENSG00000211808, DAD1, RBM23, ENSG00000237054, HAUS4, MIR4707, ACIN1, C14orf119, BCL2L2, THTPA, NRL, DCAF11, EMC9, TM9SF1, ENSG00000288820, CHMP4A, ENSG00000254692,
GMPR2, NEDD8, NEDD8-MDP1, RABGGTA, AL096870.6, AL096870.8, KHNYN, CBLN3, LINC01551, LINC02282, G2E3, SCFD1, HECTD1, EAPP, BAZ1A-AS1, BAZ1A, SRP54, ENSG00000258704, ENSG00000151327, PAX9, SEC23A, SEC23A-AS1, MIS18BP1, RN7SL2, AL627171.1,
ENSG00000282885, GNG2, DDHD1, DDHD1-DT, TIMM9, KIAA0586, PPM1A, TRMT5, SLC38A6, SIPA1L1, MIDEAS, TMED10, AL691403.2, ENSG00000259687, IFT43, IRF2BPL, AC007686.3, EFCAB11, ENSG00000259053, PPP4R3A, TRIP11, GOLGA5, LYSET, MOAP1, ENSG00000259066,
UBR7, GON7, DDX24, IFI27L1, DICER1, CCNK, SETD3, BEGAIN, RCOR1, TNFAIP2, ENSG00000289917, ENSG00000259717, BAG5, COA8, ENSG00000256500, KLC1, AKT1, LOC124903398, CYFIP1, TJP1, AC022613.2, FAN1, LPCAT4, ENSG00000251161, EXD1,
CHP1, TMEM62, TP53BP1, MAP1A, CEP152, ENSG00000259700, AC018926.2, ADAM10, ENSG00000286897, SLTM, ICE2, RORA-AS1, TPM1, ENSG00000259498, PPIB, SPG21, PARP16, ZWILCH, RPL4, PKM, ARIH1, ENSG00000261423, ULK3, MPI, PPCDC,
ENSG00000260483, PSMA4, MORF4L1, TMED3, ZFAND6, TM6SF1, AC024270.5, UBE2Q2P1, LINC00933, MRPS11, MRPL46, ABHD2, AC013565.3, LOC105371031, RCCD1, ENSG00000258384, ENSG00000259424, LYSMD4, LINS1, ASB7, SELENOS, CAPN15, ENSG00000277142, JMJD8, IFT140,
CRAMP1, ABCA3, ABCA17P, TBC1D24, ENSG00000289222, PAQR4, OR1F1, LINC00921, ENSG00000290183, TIGD7, ZNF75A, ENSG00000288935, ALG1, NAGPA, ATF7IP2, BFAR, NTAN1, NDE1, MARF1, MIR484, LDAF1, DNAH3, ABCA15P, ENSG00000283421, EEF2K,
POLR3E, LINC02175, XPO6, SBK1, LOC124903670, ATXN2L, AC145285.6, AC009133.4, MAZ, AC009133.2, ENSG00000280607, PAGR1, SEZ6L2, ASPHD1, ALDOA, AC093512.1, DCTPP1, ZNF688, PRR14, DNAJA2, DNAJA2-DT, CHD9, ARL2BP, CFAP263, CMTM3,
CBFB, TRADD, FBXL8, CTCF, LOC100505942, GFOD2, THAP11, SLC12A4, SLC7A6OS, PRMT7, TANGO6, SNTB2, TERF2, CYB5B, NFAT5, MIR1538, NQO1, NQO1-DT, FCSK, ADAT1, GAN, ENSG00000289067, SDR42E1, MBTPS1, ENSG00000260018,
GSE1, RNF166, APRT, CDK10, LINC02166, SPATA2L, MC1R, NXN, ABR, WDR81, DPH1, CAMTA2, ENSG00000262678, AC004771.3, ZNF594, ZNF594-DT, DLG4, ACADVL, EIF5A, KCTD11, SNORA48, MIR4521, ZNF18, ENSG00000289910, AC005304.1,
RAI1, GID4, ATPAF2, MAP2K3, BLTP2, RPL23A, SNORD42B, TRAF4, AC010761.2, MYO18A, ANKRD13B, AP2B1, PIGW, MYO19, MRM1, AATF, SYNRG, AC243585.2, SOCS7, PIP4K2B, CWC25, MIR4727, LASP1, MED1, ORMDL3,
LRRC3C, AC090844.2, SMARCE1, AC073508.3, EIF1, HSD17B1-AS1, ETV4, G6PC3, DBF4B, KANSL1, KANSL1-AS1, OSBPL7, SCRN2, ATP5MC1, UBE2Z, ENSG00000248278, PPP1R9B, LRRC59, RSAD1, ENSG00000278963, TOB1, TOB1-AS1, SPAG9, MBTD1, UTP18,
TRIM25, AC015912.3, COIL, VEZF1, ENSG00000280233, DHX40, AC025048.1, APPBP2, ENSG00000259349, CYB561, LIMD2, STRADA, ERN1, ENSG00000289957, NOL11, C17orf58, PRKAR1A, SLC16A5, GGA3, MRPS7, MIF4GD, MIF4GD-DT, SLC25A19, MIR3678, H3-3B,
MIR636, SEPTIN9, CBX2, RENO1, NPLOC4, TSPAN10, RAC3, SLC16A3, LINC01970, AC132872.1, NARF, NARF-AS2, FOXK2, NDC80, METTL4, TGIF1, LINC00667, ENSG00000264575, AP001496.2, CEP192, ENSG00000266969, AC011731.1, NPC1, B4GALT6, AC017100.1,
SKA1, MEX3C, WDR7, MALT1, MALT1-AS1, AC090409.1, RELCH, PIGN, CTDP1, CTDP1-DT, AC068473.5, GPX4, FAM174C, TCF3, AC012615.5, CSNK1G2, CACTIN, TJP3, APBA3, EEF2, YJU2, ENSG00000280247, UHRF1, SNAPC2, ENSG00000267986,
ZNF699, ICAM5, ICAM3, DNM2, MIR638, TMED1, C19orf38, SMARCA4, LDLR, ZNF823, ZNF441, ZNF700, ENSG00000267179, ZNF433-AS1, ENSG00000286098, ZNF20, ZNF799, ENSG00000268744, JUNB, TRMT1, ENSG00000267598, MIR27A, MIR23A, MIR24-2, RFX1,
AC022098.4, AC005785.1, AKAP8, KLF2, MYO9B, HAUS8, LSM4, FKBP8, ZNF101, ZNF430, ZNF431, ZNF708, ZNF738, ZNF493, ZNF429, ZNF724, ZNF91, GARRE1, ZNF792, SCN1B, LSR, KMT2B, ENSG00000280194, LINC00665, ZNF790-AS1,
ZNF585A, LINC01535, HNRNPL, SIRT2, NFKBIB, GMFG, ENSG00000288919, ZFP36, PLEKHG2, RAB4B, ENSG00000171570, EGLN2, ARHGEF1, CIC, ENSG00000213904, ZNF575, ZNF155, ZNF223, ZNF224, ENSG00000267173, ZNF285, PPP1R37, ENSG00000267348, RTN2, ZC3H4,
MIR3190, MIR3191, ODAD1, BCAT2, ALDH16A1, PRR12, RRAS, BCL2L12, IRF3, PRMT1, FUZ, TBC1D17, ENSG00000269403, CLDND2, ENSG00000269388, LINC01530, ZNF350, ZNF432, AC011468.5, ZNF808, ZNF701, LOC137778871, ZNF83, ZNF816, ZNF816-ZNF321P,
ZNF347, ENSG00000291131, ZNF525, ENSG00000228323, PRPF31, TFPT, LENG1, LENG8-AS1, LENG8, ENSG00000267265, TNNT1, DNAAF3, ZNF524, FIZ1, ZIK1, ZNF586, ZNF587, ZNF446, AC012313.7, EIPR1, AC108488.1, RSAD2, CMPK2, HPCAL1, LOC101929691,
LOC105373432, RDH14, PUM2, HS1BP3, ITSN2, SLC35F6, TMEM214, SNX17, SUPT7L, SLC4A1AP, EHD3, TTC27, ENSG00000119812, STRN, SOS1, DYNC2LI1, PPM1B, ENSG00000273106, ENSG00000285542, EPCAM, MSH6, FOXN2, LOC105374593, PPP1R21, ENSG00000272663,
AHSA2P, B3GNT2, RAB1A, APLF, FBXO48, GMCL1, ALMS1, ENSG00000285068, HK2, ENSG00000290085, KCMF1, RETSAT, ELMOD3, RNF181, ENSG00000288858, ST3GAL5, ENSG00000232504, CHMP3, KANSL3, TXNDC9, EIF5B, PDCL3, CNOT11, SLC67A2, TMEM182,
LIMS1, SEPTIN10, SOWAHC, MERTK, ENSG00000287165, WASH2P, SLC35F5, INSIG2, EPB41L5, TMEM185B, IWS1, GPR39, CCNT2, ENSG00000224043, UBXN4, MCM6, NR4A2, GPD2, SPC25, METTL5, DYNC1I2, OLA1, AGPS, AGPS-DT, PDE11A,
CHROMR, DUSP19, ZC3H15, ITGAV, PMS1, ORMDL1, ANKRD44, ENSG00000225979, HSPE1, HSPE1-MOB4, KCTD18, CLK1, NDUFB3, HYCC2, CASP8, STRADB, TRAK2, ABI2, RAPH1, ZDBF2, CREB1, ENSG00000223725, USP37, CNOT9, BCS1L,
ZNF142, DNAJB2, INHA, OBSL1, USP40, LRRFIP1, UBE2F, UBE2F-SCLY, HDLBP, SEPTIN2, STK25, ENSG00000289555, DTYMK, ENSG00000233806, LINC03100, ENSG00000291147, NRSN2-AS1, NRSN2, TRIB3, SDCBP2, MRPS26, UBOX5, FASTKD5, CDC25B, PANK2,
ENSG00000229539, SNX5, MGME1, RBBP9, ENSG00000279164, GZF1, PYGB, ENSG00000282870, HM13, MCTS2, PDRG1, XKR7, ASXL1, NOL4L, EIF2S2, GGT7, TRPC4AP, MMP24OS, ROMO1, NFS1, SCAND1, PLCG1, PLCG1-AS1, L3MBTL1, OSER1,
OSER1-DT, LINC01260, PCIF1, AL162458.1, TP53RK, ENSG00000271784, NCOA3, STAU1, LINC01270, PARD6B, PRELID3B, LSM14B, ENSG00000289236, ENSG00000130703, RPS21, RPS21-DT, ENSG00000125514, YTHDF1, SAMD10, C21orf91, RIPK4, ENSG00000289513, ENSG00000288885, ENSG00000260924, ENSG00000289481,
GNB1L, ENSG00000289960, SNAP29, PI4KA, LZTR1, AC002470.1, SDF2L1, ENSG00000233720, PRAME, PRAME-AS, NIPSNAP1, MYH9-DT, TXN2, LGALS1, CSNK1E, JOSD1, SUN2, RBX1, ZC3H7B, POLR3H, ENSG00000197182, ENSG00000226954, PIM3, HDAC10, NCAPH2,
LMF2, RABL2B, RPL23AP82, LOC124906209, BHLHE40, ARL8B, EDEM1, AC026202.3, RPUSD3, CRELD1, TAMM41, MRPS25, HACL1, BTD, ANKRD28, AC090945.1, UBE2E1, ENSG00000223791, TGFBR2, EXOG, GORASP1, TTC21A, ENSG00000223797, AC099541.1, TRAK1,
C3orf86P, ZNF35, ZNF502, ZNF501, LIMD1, SACM1L, ENSG00000230530, FYCO1, ENSG00000288717, PLXNB1, SHISA5, TMEM115, MAPKAPK3, RAD54L2, PBRM1, GNL3, NEK4, TASOR, IL17RD, DENND6A, DENND6A-DT, SLMAP, SUCLG2, SUCLG2-DT, LINC02050,
GBE1, CPOX, ZBTB20, AC026341.1, ENSG00000288896, GSK3B, SLC41A3, SLC41A3-AS1, SEC61A1, MSL2, RASA2, CHST2, TSC22D2, MFSD1, AC080013.5, IFT80, SMC4, PDCD10, SERPINI1, ECT2, DNAJC19, SOX2-OT, AC131235.3, AP2M1, PSMD2,
CLCN2, ENSG00000197099, ATP13A3, ENSG00000233058, ACAP2, TNK2, LRCH3, PCGF3-AS1, IDUA, NOP14, GRK4, FAM86EP, ENSG00000253917, ENSG00000287786, TBC1D14, SH3TC1, ZNF518B, ENSG00000287154, LAP3, PGM2, N4BP2, ENSG00000205794, COMMD8, LOC107986277, TEC,
FIP1L1, ENSG00000282278, EXOC1-AS1, POLR2B, YTHDC1, CXCL8, SCARB2, TIGD2, PDLIM5, ALPK1, METTL14, MFSD8, ABHD18, MGST2, AC093599.1, CTSO, FAM218A, DDX60L, CBR4, ENSG00000251445, CLCN3, WDR17, AGA, DCTD, AC099343.2,
CASP3, PRIMPOL, SNX25, CFAP97, FRG1, FRG1-DT, RNA5SP174, CLPTM1L, ENSG00000286388, LPCAT1, ICE1-DT, GUSBP1, MTMR12, RAI14, AC025754.1, DNAJC21, WDR70, OSMR, ENSG00000249740, RICTOR, ENSG00000289196, LINC02104, PRKAA1, ENSG00000288911, CCDC152,
AC008875.3, ENSG00000286656, ENSG00000289206, HMGCS1, NNT, ENSG00000248092, GPX8, SETD9, AC008937.1, PPWD1, CENPK, ENSG00000248884, SLC30A5, KGD4, CDK7, AK6, RAD17, TAF9, HEXB, WDR41, AC123595.1, AC123595.2, AC009126.1, LNPEP, APC,
SNX24, ENSG00000250602, ZCCHC10, ENSG00000287054, HSPA4, AC113410.4, ENSG00000279691, VDAC1, AC008608.2, TCF7, PCBD2, ENSG00000279799, ENSG00000280987, MATR3, SPATA24, STING1, EIF4EBP3, APBB3, SLC35A4, PCDHGB1, AC005618.3, ARAP3, GNPDA1, SPRY4, ARHGAP26,
GM2A, MRPL22, CCNG1, ENSG00000254186, STK10, SFXN1, RNF44, TMED9, PHYKPL, LINC01962, ENSG00000250222, MIR4638, ENSG00000233937, WRNIP1, SERPINB1, SERPINB6, PSMG4, AL138831.2, ENSG00000288904, LYRM4-AS1, AL031123.2, BLOC1S5, BLOC1S5-TXNDC5, TFAP2A-AS2, TMEM14C,
TPMT, KDM1B, CDKAL1, H4C9, ENSG00000290032, ZSCAN16, ZSCAN12, ZSCAN23, ENSG00000224157, TRIM27, PPP1R11, TRIM26, TRIM39, HCG18, ENSG00000270604, LINC02569, GNL1, PRR3, ABCF1, ENSG00000290047, ATAT1, DHX16, TUBB, HCG20, HCG27,
AL662844.4, DDX39B, DDX39B-AS1, SNORD84, NFKBIL1, ATP6V1G2, ATP6V1G2-DDX39B, APOM, BAG6, GPANK1, CSNK2B, ENSG00000263020, CLIC1, LSM2, ZBTB12, SKIC2, NELFE, WHR1, DXO, ATF6B, FKBPL, AGPAT1, PBX2, SLC39A7, RXRB,
MIR219A1, RING1, ENSG00000288751, VPS52, RPS18, PFDN6, WDR46, MIR6834, RGL2, ENSG00000289100, DAXX, KIFC1, PHF1, CUTA, ZBTB9, ENSG00000274259, LEMD2, TAF11, RPL10A, MTCH1, ZFAND3, ZFAND3-DT, BTBD9, TFEB, TBCC,
CUL9, ABCC10, XPO5, POLH, GTPBP2, SLC35B2, NFKBIE, SUPT3H, TRAM2, TRAM2-AS1, GCLC, DST, BEND6, LMBRD1, KHDC1, KHDC1-AS1, ENSG00000243501, EEF1A1, ENSG00000229862, TBX18, ENSG00000111850, AKIRIN2, MMS22L, MIR2113HG, FBXL4,
SEC63, ENSG00000272476, OSTM1, SESN1, CEP57L1, REV3L, TRAF3IP2-AS1, NT5DC1, LOC124901385, GOPC, LAMA2, ENSG00000234147, ENSG00000229017, RAB32, LATS1, LOC645967, ZBTB2, ZDHHC14, AL117344.2, AL627422.2, WTAP, PHF10, ERMARD, DYNLT2, LOC102724511,
LOC105378153, FAM120B, TMEM184A, AC072054.1, INTS15, MIOS, ENSG00000272894, TMEM106B, IGF2BP3, RPS2P32, ZNRF2, ENSG00000196295, GARS1, DPY19L1, ENSG00000287249, ELMO1, PSMA2, MRPL32, ENSG00000256646, OGDH, PPIA, CCT6A, PSPH, ZNF107, ZNF273,
ZNF92, CCT6P1, LINC03006, CCT6A2P, CRCP, ENSG00000290090, TYW1B, LIMK1, LINC03009, TMEM243, TECPR1, ZCWPW1, MEPCE, PCOLCE-AS1, GNB2, SRRT, CUX1, ENSG00000290830, SYPL1, CTB-30L5.1, IQUB, ENSG00000289434, IMPDH1, AHCYL2, CHCHD3,
RNU6-92P, NDUFB2, NDUFB2-AS1, SSBP1, WEE2-AS1, KRABD3, ZNF862, LMBR1, MNX1, ERICH1, CLDN23, CTSB, LONRF1, TUSC3, NAT1, BMP1, RHOBTB2, SDAD1P1, BNIP3L, DPYSL2, INTS9, HMBOX1, GSR, ENSG00000247134, ASH2L,
RNF170, HOOK3, RGS20, ENSG00000251396, RAB2A, ARFGEF1, ARFGEF1-DT, RDH10, RPL7, CHMP4C, OSGIN2, OTUD6B, OTUD6B-AS1, INTS8, VPS13B, VPS13B-DT, PABPC1, OXR1, ZNF572, TRIB1, NDRG1, TRAPPC9, ZNF623, ENSG00000181135, SACK1H,
MIR4664, IQANK1, ZNF251, SMARCA2, RCL1, UHRF2, ENSG00000215237, ENSG00000291185, UBE2R2, UBE2R2-AS1, DCAF12, NUDT2, KIF24, VCP, RNF38, POLR1E, ZNF658, SMC5, ENSG00000268364, TRPM6, NMRK1, RFK, CDK20, SEMA4D, CENPP,
NOL8, BICD2, ZNF510, ZNF782, ANP32B, TBC1D2, SMC2, EPB41L4B, UGCG, SUSD1, PTBP3, C5, STOM, LOC102723324, ZDHHC12, ENSG00000223478, LINC01503, LOC124900275, NTNG2, SETX, GTF3C5, LOC105376306, SURF4, STKLD1, MRPS2,
PIERCE1, TMEM250, AGPAT2, TRAF2, MIR4479, FBXW5, C8G, ENSG00000148362, SAPCD2, TUBB4B, SLC25A6, AKAP17A, CLTRN, ENSG00000285602, CA5BP1, RP2, TBC1D25, USP27X-DT, USP27X, GSPT2, KDM5C, SMC1A, RIBC1, PHF8, NBDY,
YIPF6, ENSG00000289038, ABCB7, TCEAL8, LAMP2, C1GALT1C1, AIFM1, AL139234.1, PABIR3, PABIR2, RTL8A, ZNF75D, ZNF449, HTATSF1, FMR1, FMR1-AS1, ENSG00000274086, EOLA1-DT, EOLA1, ENSG00000241489, ENSG00000260081, ABCD1, VAMP7, AGRN, SSU72,
SSU72-AS1, ARHGEF16, KCNAB2, NOL9, TAS1R1, ENSG00000237436, TMEM201, CPLANE2, CROCCP3, RNU1-1, AL137802.2, LINC02783, MRTO4, EMC1, PLA2G2C, UBXN10, CAMK2N1, HP1BP3, LUZP1, ENSG00000289014, RCAN3, RHCE, MACO1, PAFAH2, SH3BGRL3,
SFN, AL353622.2, RCC1, SNHG3, MATN1-AS1, SERINC2, PTP4A2, LOC128031832, BSDC1, EVA1B, AKIRIN1, BMP8B, LOC101929536, LOC130932201, CCDC30, ZNF691, ZNF691-DT, ELOVL1, ENSG00000288772, RNU5E-6P, TESK2, ENSG00000288208, OSBPL9, BTF3L4, CC2D1B,
AL513218.2, TMEM59, MIR4781, MYSM1, ENSG00000237352, ENSG00000238139, GNG12-AS1, SRSF11, SPATA1, GNG5, ZNHIT6, MTF2, TMED5, CCDC18, ABCD3, AC118469.2, SNX7, FRRS1, SLC71A1, ENSG00000288826, AC104506.1, SLC30A7, CLCC1, TMEM167B, TMEM167B-DT,
GNAT2, KCNC4, RBM15, RBM15-AS1, SLC22A15, ATP1A1, TTF2, CD101-AS1, RNVU1-19, AC253572.2, TXNIP, RNVU1-21, MIR5087, RNVU1-3, RNVU1-27, RPRD2, ENSG00000289457, GABPB2, CHRNB2, LOC107985206, PBXIP1, GBA1, CLK2, LAMTOR2, GLMP,
MEF2D, NES, ARHGEF11, ENSG00000290105, ENSG00000279430, PEA15, TOMM40L, MPZ, ATF6, ATF6-DT, GORAB, GORAB-AS1, RABGAP1L, RABGAP1L-DT, CRYZL2P, FAM20B, TOR3A, MR1, RNF2, TPR, ODR4, CDC73, ZBTB41, ENSG00000290127, ENSG00000228288,
AC098934.4, ZC3H11A, ZBED6, GOLT1A, HHAT, CNIH4, SRP9, ITPKB, LOC124904530, ARF1, OBSCN-AS1, FAM89A, SPRTN, EXOC8, DISC1, KCNK1, RPS15P2, AL355472.2, LINC02961, LGALS8, LGALS8-AS1, KMO, AL513303.1, PFKFB3, PFKFB3-AS1,
ENSG00000289920, CDNF, HSPA14, MSANTD7, SKIDA1, AL358780.1, ENKUR, ABI1, CUL2, FZD8, MIR4683, ZNF25, ZNF25-DT, SNORD3J, ENSG00000230555, ZFAND4, AC067751.1, AC022387.2, ENSG00000228065, DDIT4-AS1, DNAJC9, DNAJC9-AS1, NDST2, ADK, AP3M1,
COMTD1, GLUD1, SHLD2, FGFBP3-AS1, KIF11, EXOC6, ERLIN1, KAZALD1, ADD3, ADD3-AS1, CASP7, EIF3A, ENSG00000289126, TIAL1, PSTK, LHPP, ABRAXAS2, AL731577.2, ENSG00000289280, PAOX, PKP3, IRF7, CRACR2B, TSPAN32, C11orf21,
SLC67A1, RRM1, TRIM21, ENSG00000291144, RIC3, RIC3-DT, ENSG00000289518, SBF2, LOC124902629, ENSG00000289919, BTBD10, AC021269.3, PAX6, C11orf96, DGKZ, F2, MIR4487, SLC43A3, PATL1, TMEM109, TMEM109-DT, LOC105369329, STIP1, ENSG00000289486, CDC42BPG,
EHD1, BATF2, FRMD8, NEAT1, ENSG00000278144, AP5B1, DRAP1, RIN1, RBM14, RBM14-RBM4, UNC93B1, FAM86C1P, ENSG00000291186, UCP2, AP003717.4, ARRB1, PAK1, PCF11, MRE11, ANKRD49, ENSG00000256035, SIK2, AP001267.4, OAF, CHEK1,
ENSG00000288907, HYLS1, NFRKB, NINJ2, NINJ2-AS1, CACNA2D4, CRACR2A, ENSG00000283138, LTBR, TAPBPL, CD27-AS1, LPCAT3, LOC100419928, SMIM10L1, AC134349.1, RNU7-60P, ENSG00000214772, H4C16, ENSG00000255968, ENSG00000257718, YAF2, AMIGO2, PCED1B, HDAC7, CACNB3,
RHEBL1, LMBR1L, TUBA1B, NR4A1, IGFBP6, MYG1, MYG1-AS1, ENSG00000273046, HNRNPA1, ENSG00000289154, GTSF1, NCKAP1L, TESPA1, CDK2, PMEL, AC025162.1, SUOX, PA2G4, AC026120.3, DCTN2, ARHGEF25, CDK4, ENSG00000257953, MIRLET7I, LINC01465,
BEST3, CSRP2, DUSP6, ENSG00000257512, TMPO, TMPO-AS1, TXNRD1, PRDM4, ENSG00000257221, UNG, VPS29, RAD9B, ENSG00000278993, SLC8B1, TAOK3, P2RX4, HIP1R, RILPL2, DHX37, AC137590.2, EP400P1, ANKLE2, GJB2, ITM2B, KPNA3,
AL136301.1, NEK3, PCCA, ENSG00000274605, IRS2, AL442128.2, LAMP1, PCK2, HEATR5A, HEATR5A-DT, ENSG00000258474, RALGAPA1, RPS29, ENSG00000289531, VCPKMT, ENSG00000258537, FBXO34, FBXO34-AS1, TMEM260, DHRS7, SNAPC1, ZBTB25, ZBTB1, FUT8, ENSG00000276116,
ACTN1, MIDEAS-AS1, ZC2HC1C, CEP128, DICER1-AS1, AL133467.2, PPP2R5C, ENSG00000259088, AL118558.3, ENSG00000289482, CDC42BPB, ENSG00000238275, ENSG00000276210, NDN, GABRB3, LINC02352, KLF13, SPRED1, BAHD1, CHST14, CCDC32, GCHFR, MAPK6, NEDD4, RFX7,
TCF12, ENSG00000273721, ZNF609, DENND4A, MAP2K5, MAP2K5-DT, FEM1B, ENSG00000260657, ADPGK, ADPGK-AS1, CSK, SIN3A, ETFA, MTHFS, AC015871.7, FAH, MESD, MEX3B, AP3B2, NMB, ANPEP, HDDC3, ARRDC4, SPATA41, POLR3K,
SNRNP25, METTL26, WDR90, ENSG00000228201, CIAO3, RPUSD1, CHTF18, PGP, ATP6V0C, ENSG00000259784, AMDHD2, PRSS30P, AC108134.2, AJ003147.1, AC025283.2, LOC105371062, LINC01569, HMOX2, NMRAL1, ENSG00000285952, UBN1, CARHSP1, CARHSP1-DT, HAPSTR1, ENSG00000262420,
PARN, CEP20, ITPRIPL2, ENSG00000261427, LOC107984888, AC145285.3, QPRT, TAOK2, LOC112694756, YPEL3, YPEL3-DT, AC002310.2, ZNF785, AC093249.2, ENSG00000280211, ORAI3, ENSG00000261487, ADCY7, RBL2, KATNB1, KIFC3, LOC388282, NFATC3, SLC7A6, MLKL,
CMC2, CENPN, ENSG00000286221, LINC02139, FBXO31, MAP1LC3B, ANKRD11, ENSG00000197912, TLCD3A, AC144836.1, YWHAE, RILP, PRPF8, AC130343.2, HIC1, HASPIN, ATP2A3, MINK1, CHRNE, ALOX12P2, ASGR1, CHRNB1, TP53, CYB5D1, NAA38,
ENSG00000280046, ENSG00000214999, CTC1, RANGRF, UBB, ENSG00000277108, ALKBH5, FLII, GIT1, AC104564.4, ENSG00000277511, ZNF207, MIR632, SLFN13, SLFN12L, ZNHIT3, DHRS11, ACACA, MIR4734, AC006449.6, MLLT6, AC006449.2, CISD3, LOC100287808, PCGF2,
PSMB3, MIEN1, KRT15, STAT5B, STAT5A, CAVIN1, TUBG1, RETREG3, UBTF, GRN, AC068234.3, HOXB7, IGF2BP1, AC091133.3, AC005920.1, AC005920.3, C17orf67, DGKE, CUEDC1, INTS2, MRC2, TEX2, GNA13, SLC16A6, ARSG,
ENSG00000228639, LINC01152, ENSG00000227036, NHERF1, ENSG00000266036, MIR3615, FDXR, WBP2, LOC105274304, TMC8, ENSG00000267737, SCAT1, CYTH1, SLC26A11, SGSH, PCYT2, FASN, QTGAL, ENSG00000262001, ROCK1, TTC39C, ZSCAN30, ZNF271P, AC011815.1, KATNAL2,
ENSG00000267764, RPL17-C18orf32, RPL17, SNORD58B, CFAP53, ENSG00000264845, MADCAM1, CDC34, WDR18, ATP5F1D, REXO1, MIR7850, AC092068.1, TLE6, SH3GL1, TIPE1, TICAM1, VMAC, ENSG00000267314, ALKBH7, CRB3, PNPLA6, STXBP2, AC008763.1, ZNF177,
ICAM4, RAVER1, AC114271.1, ENSG00000267174, RAB3D, TMEM205, CCDC159, SWSAP1, AC024575.1, ENSG00000214189, ENSG00000290812, ZNF44, RNASEH2A, BRME1, CC2D1A, IL27RA, AC022098.2, PRKACA, PKN1, GIPC1, BRD4, LOC124904643, CYP4F36P, OCEL1, MRPL34,
NIBAN3, FCHO1, ISYNA1, SUGP2, ARMC6, ZNF93, ZNF682, ZNF626, ENSG00000269110, ZNF66, ZNF726, PLEKHF1, ZNF507, NUDT19, ENSG00000267475, GPATCH1, KCTD15, ZNF302, SCGB2B2, ENSG00000279329, GRAMD1A, ENSG00000269303, HPN, NFKBID, POLR2I,
TBCB, SIPA1L3, WDR87, AC005625.1, RINL, ENSG00000290031, SAMD4B, AC011445.2, TIMM50, FBL, SERTAD1, AC010271.2, AXL, CCDC97, LOC105372401, TGFB1, TMEM91, ZNF574, ENSG00000289115, DEDD2, TRAPPC6A, BLOC1S3, VASP, EML2-AS1, GIPR,
ENSG00000279407, CALM3, PPP5D1P, AC010519.1, BICRA, BICRA-AS2, ZNF114, ENSG00000268186, KDELR1, DBP, SEC1P, PPP1R15A, KCNC3, C19orf48P, ENSG00000268849, ENSG00000290859, CD33, ZNF880, ZNF578, AC010332.3, ZNF320, ZNF888, ENSG00000269646, ZNF665, ZNF677,
CACNG8, TMC4, MBOAT7, TSEN34, RPS9, AC245052.1, RDH13, PPP1R12C, UBE2S, ZNF628, ENSG00000269859, ZNF444, ZFP28, ZFP28-DT, ZNF671, ZNF814, ZNF132, ENSG00000269473, ADI1, LOC124907725, ODC1, ENSG00000257135, FLJ33534, CIMIP5, SLC66A3,
E2F6, AC010745.2, AC010745.3, LAPTM4A, ENSG00000223734, ATAD2B, UBXN2A, SLC5A6, ATRAID, EIF2B4, LOC100505774, PPP1CB, SPAST, FEZ2, PRKD3, PRKD3-DT, CDC42EP3, MAP4K3, MAP4K3-DT, Metazoa_SRP, RHOQ, ATP6V1E2, NRXN1, EML6, CNRIP1,
ANXA4, TIMCC, AC022201.2, SPR, AC012366.1, TET3, AC073046.1, MOB1A, WDR54, ENSG00000159239, C2orf81, LBX2, LBX2-AS1, POLE4, MRPL35, CD8A, AC012307.1, AC021188.1, LOC124900516, INPP4A, MITD1, MRPL30, CHST10, MAP4K4, GCC2-AS1,
SH3RF3, ENSG00000259863, BUB1, LOC105373554, AC093675.1, TTL, PSD4, ACTR3-AS1, CCDC93, ENSG00000279227, ENSG00000289374, AC097532.2, AC097532.3, NMI, RIF1, ARL6IP6, PRPF40A, WDSUB1, MARCHF7, AC009961.1, RBMS1, NOSTRIN, SSB, ENSG00000234350, ERICH2,
NAB1, SPATS2L, FAM117B, ICA1L, CATIP-AS1, ENSG00000288819, CTDSP1, AC021016.3, SP100, INPP5D, HES6, GPR35, SDCBP2-AS1, STK35, ENSG00000226644, ENSG00000286022, AL121899.4, NOP56, MIR1292, GPCPD1, CRLS1, MCM8-AS1, MKKS, AL158042.1, BFSP1,
LINC03125, ENSG00000282995, TTLL9, RNA5SP481, MAPRE1, CBFA2T2, CPNE1, RBM12, AL035420.3, DLGAP4, RPN2, MROH8, TOP1, TOMM34, DBNDD2, TNNC2, SNX21, PLTP, ELMO2, ZNF334, ZMYND8, ENSG00000289848, ARFGEF2, CSE1L, CSE1L-DT,
ZNFX1, ZFAS1, SNORD12C, ENSG00000277830, ENSG00000274760, CEBPB, CEBPB-AS1, RIPOR3-AS1, AURKA, CSTF1, GNAS-AS1, ENSG00000274491, ENSG00000275069, CTSZ, ENSG00000228340, CABLES2, PPDPF, HELZ2, GMEB2, MHENCR, MIR647, MIR1914, OPRL1, RGS19, ANKRD20A11P,
NRIP1, SCAF4, ETS2, BRWD1, ENSG00000255568, BACE2, MIR3197, ZBTB21, ZNF295-AS1, SLC37A1, AGPAT3, ENSG00000230061, ENSG00000288842, C21orf58, PCNT, ENSG00000283023, LINC00528, LINC00896, ZNF74, TMEM191A, ENSG00000284130, P2RX6, BCR, BCRP8, MIF,
KIAA1671, LRP5L, XBP1, Z93930.2, ENSG00000227201, Z82244.1, AL022313.2, CARD10, PDXP-DT, PDXP, DNAL4, LOC124905119, L3MBTL2, RTL6, AL008718.2, LOC730668, PPARA, TRABD, MAPK11, SCO2, ARSA, ENSG00000289244, ITPR1, ITPR1-DT, AC026202.2,
VHL, TATDN2, ENSG00000289763, ENSG00000272410, LOC102723663, VGLL4, HDAC11, HDAC11-AS1, SLC6A6, NGLY1, SLC4A7, STT3B, ENSG00000288926, DYNC1LI1, CRTAP, GOLGA4, VILL, XYLB, ENSG00000284669, EIF1B, ENTPD3-AS1, SS18L2, ZKSCAN7, ENSG00000236869, TREX1,
SLC26A6, GPX1, RHOA, TCTA, ENSG00000290318, ENSG00000272762, POC1A, PHF7, BAP1, ARHGEF3, APPL1, HESX1, PTPRG, ENSG00000163602, CRYBG3, ENSG00000282527, TBC1D23, AC129803.1, EAF2, IQCB1, FAM86HP, MRAS, SLC25A36, TRPC1, DIPK2A,
HPS3, SIAH2, ENSG00000289005, ENSG00000290079, GMPS, ENSG00000240875, TRIM59, TRIM59-IFT80, NMD3, SKIL, DCUN1D1, MCF2L2, MAP3K13, LIPH, RPL39L, LINC02026, XXYLT1, PIGZ, DLG1, AC128709.1, FGFRL1, CTBP1, CTBP1-DT, NELFA, GRPEL1,
CPEB2, CPEB2-DT, TBC1D19, ENSG00000261761, TLR6, RBM47, SNORA26, DANCR, LOC107986281, MIR4449, CHIC2, SRD5A3-AS1, TMEM165, ENSG00000283156, ENSG00000290817, AREG, NAAA, MRPL1, FRAS1, CFAP299, PLAC8, WDFY3, WDFY3-AS2, HERC6, ADH5,
LOC100507053, ENSG00000279913, CISD2, LEF1-AS1, SEC24B, SEC24B-AS1, ENSG00000288913, ENSG00000291201, ELF2, ENSG00000145391, RNF150, NOAZFP, SMARCA5, LRBA, TMEM154, MAP9, ENSG00000249819, KLHL2, LINC01098, WWC2, WWC2-AS2, CENPU, SLC25A4, ICE1, MTRR,
FASTKD3, DNAH5, TRIO, AMACR, ENSG00000289791, ZBTB35, IPO11, AC093523.1, CCDC125, GTF2H2C, MCCC2, HMGCR, AC008897.2, IQGAP2, AP3B1, MIR2277, ENSG00000287180, ARSK, SKIC3, RHOBTB3, AC008840.1, CHD1, LOC100289230, NUDT12, FER,
MAN2A1, TNFAIP8, CEP120, GRAMD2B, ALDH7A1, AC063976.1, SHROOM1, SMAD5, SNHG4, TMCO6, MIR145, G3BP1, LOC100652758, GALNT10, FAXDC2, SPDL1, ENSG00000288737, CPLX2, ENSG00000246334, PRR7, AC136628.1, RUFY1, HNRNPH1, RNF130, LINC00847,
HEIH, TRIM52, ENSG00000248275, GMDS, GMDS-DT, ENSG00000271361, ENSG00000288612, PXDC1, ENSG00000270504, SIRT5, RANBP9, MCUR1, CD83, DTNBP1, DEK, RNF144B, H1-4, ENSG00000291338, H2AC9P, HCG11, ZNF311, RPP21, MRPS18B, PPP1R10, NRM,
MDC1, FLOT1, ENSG00000272273, MICA, ENSG00000288587, C6orf47, VARS1, PPT2, PPT2-EGFL8, LOC100507547, ENSG00000285085, GPSM3, BRD2, HCG25, ENSG00000289975, B3GALT4, SYNGAP1, ITPR3, SMIM29, SMIM29-AS1, ILRUN, ILRUN-AS1, ZNF76, PPARD, TEAD3,
KCTD20, PXT1, SRSF3, PEX39, ENSG00000231881, LRRC1-DT, LRRC1, ZNF451, PHF3, SH3BGRL2, IBTK, SYNCRIP, ENSG00000271793, KLHL32, PRDM1, PDSS2, FOXO3, SMPD2, PPIL6, CEP85L, MCM9, AL137009.1, NCOA7, MED23, ENPP3,
SLC18B1, RPS12, SNORD101, MAP7, MAP7-AS1, TNFAIP3, ENSG00000237499, LOC124900217, AIG1, ADGB, TAB2, PCMT1, MTHFD1L, FBXO5, AL080276.2, TMEM242, ENSG00000271040, SERAC1, GTF2H5, SRP72P2, LINC02901, MIR3939, CEP43, Z94721.1, ENSG00000272980,
Z94721.3, ELFN1-AS1, EIF3B, BRAT1, CARD11, WIPI2, TNRC18, AC092171.4, AC006483.2, DAGLB, KDELR2, ANKMY2, TOMM7, ENSG00000286703, NUP42, SNX10, HOXA4, ENSG00000227014, NOD1, FKBP9, EPDR1, STARD3NL, ENSG00000231916, C7orf25, VOPP1,
ZNF736, ENSG00000291153, PMS2P4, GTF2I, HIP1, HSPB1, ZP3, ADAM22, CLDN12, ENSG00000273299, FZD1, CDK6, PTCD1, CPSF4, LOC105375423, MBLAC1, AC073842.2, PMS2P1, ENSG00000272752, ENSG00000290682, POP7, POLR2J3-UPK3BL2, POLR2J3, NAPEPLD, SRPK2,
AC005050.3, BCAP29, AC004839.2, LAMB1, ENSG00000273297, AKR1B1, AGBL3, PARP12, ACTR3C, LRRC61, ENSG00000188707, GIMAP6, NOS3, PRKAG2, PAXIP1, PAXIP1-DT, RNF32, RNF32-DT, GS1-24F4.2, XKR5, XKR6, FHIP2B, C8orf58, TNFRSF10D, TNFRSF10A,
TNFRSF10A-DT, DOCK5, DCTN6, DCTN6-DT, ZNF703, TACC1, KAT6A, AP3M2, AC103724.3, RNU6ATAC32P, NSMAF, LACTB2, XKR9, ENSG00000285579, LY96, SNX16, LINC02235, PIP4P2, TRIQK, RBM12B, RBM12B-DT, RBM12B-AS1, LAPTM4B, ENSG00000202360, ENSG00000253633,
LOC101927245, ENSG00000253669, ENSG00000253582, NUDCD1, ENY2, AC068228.3, FBXO32, LOC105375743, ASAP1, ENSG00000280326, GSDMD, EEF1D, TIGD5, PLEC, RECQL4, LRRC14, ENSG00000233575, JAK2, CD274, RIC1, INCR1, KDM4C, KLHL9, MTAP, ENSG00000264545,
SIGMAR1, ATOSB, LOC101926948, ALDH1B1, OSTF1, UBQLN1, UBQLN1-AS1, HNRNPK, LINC02872, SPIN1, ENSG00000289123, AL583839.1, SLC71A2, RNU6-1160P, SLC71A3P, TDRD7, AL512590.3, ANKS6, STX17, ENSG00000255145, ENSG00000225513, ZNF883, ENSG00000291094, TRAF1, NR6A1,
ENSG00000229582, SH3GLB2, C9orf50, ENSG00000288956, QRFP, CACFD1, BRD3OS, GPSM1, DKFZP434A062, NOTCH1, TMEM141, ENSG00000272896, NPDC1, MAN1B1, MAN1B1-DT, RNF229, TOR4A, AL672277.1, ARSD, TBL1X, RBBP7, DDX53, ZFX, ZFX-AS1, MAGEB2,
CXorf38, FUNDC1, NDUFB11, RBM10, TIMP1, FTSJ1, WAS, HDAC6, ENSG00000289245, KANTR, AL591212.1, TSR2, ZC4H2, SNX12, ENSG00000215105, COX7B, TSPAN6, TRMT2B, ARMCX5, ARMCX5-GPRASP2, LONRF3, SEPTIN6, ENSG00000279601, ZBTB33, STAG2,
ENSG00000235189, ARHGEF6, ENSG00000232725, ARHGAP4, SLC10A3, CMC4, BRCC3, MTCP1, C1orf159, DVL1, ATAD3A, NADK, GNB1, TNFRSF14, KLHL21, UBE4B, KIF1B, CENPS, CENPS-CORT, AL139424.1, MAD2L2, RNU5E-4P, KIAA2013, MFN2, AL096840.2,
KAZN, EFHD2, LOC124903852, CASP9, DDI2, FBLIM1, EPHA2, ENSG00000227959, SPATA21, RCC2, ENSG00000290096, TMCO4, ENSG00000226664, ENSG00000289402, ECE1, RAP1GAP, KDM1A, TEX46, ENSG00000232298, MAN1C1, WDTC1, ENSG00000224311, MAP3K6, AHDC1, FGR

Transcription factor: GABPA (GA binding protein transcription factor subunit alpha)
